Organism: Homo sapiens
Source: Enrichr library Azimuth 2023
Set type: marker genes of a cell type
Resource: https://azimuth.hubmapconsortium.org/

Genes (9):
- CARMN (cardiac mesoderm enhancer-associated non-coding RNA)
- CCN4 (cellular communication network factor 4)
- COL25A1 (collagen type XXV alpha 1 chain)
- DAAM2 (dishevelled associated activator of morphogenesis 2)
- ITGA8 (integrin subunit alpha 8)
- PDGFRB (platelet derived growth factor receptor beta)
- PIEZO2 (piezo type mechanosensitive ion channel component 2)
- PRR16 (proline rich 16)
- ROBO1 (roundabout guidance receptor 1)

Gene list: Kidney-L2-Mesangial
